Disease: Left Ventricular Outflow Obstruction
Species: Homo sapiens
Database: Rat Genome Database disease ontology annotations
Description: Occlusion of the outflow tract in the LEFT VENTRICLE of the heart.
Identifier: DOID:9007373
Synonyms: Dynamic Left Ventricular Outflow Tract Obstruction; Dynamic LVOT Obstruction; Left Ventricular Outflow Tract Obstruction; LVOT Obstruction
Parent terms: is a Ventricular Outflow Obstruction
Evidence codes: IAGP association of genotype and phenotype

Genes annotated directly (4):
- NAA15 (N-alpha-acetyltransferase 15, NatA auxiliary subunit): IAGP from ClinVar
- ATPAF2 (ATP synthase mitochondrial F1 complex assembly factor 2): IAGP from ClinVar
- TBX2 (T-box transcription factor 2): susceptibility, IAGP PMID:30262811
- MYH7 (myosin heavy chain 7): IAGP from ClinVar PMID:11861410
